Organism: Danio rerio
Source: FishEnrichr library GO Biological Process GeneRIF
Set type: genes linked to the term through PubMed papers that mention both

Genes (11):
cdx1a, cdx4, celf2, cyp26c1, egr2b, fgf3, fgf8a, hnf1ba, mycn, ppp1r12a, spry4

Set: rhombomere 5 morphogenesis (GO:0021664)
